Cardiac Arrhythmias
Homo sapiens, Rat Genome Database disease ontology annotations

Any disturbances of the normal rhythmic beating of the heart or MYOCARDIAL CONTRACTION. Cardiac arrhythmias can be classified by the abnormalities in HEART RATE, disorders of electrical impulse generation, or impulse conduction.

Identifier: DOID:9000064
Synonyms: Arrhythmia; Arrythmia; Cardiac Arrhythmia; Cardiac Dysrhythmia
Parent terms: is a heart disease; is a Pathologic Processes
Child terms with annotated genes: Brugada syndrome (48); short QT syndrome (10); atrial fibrillation (233); Simpson-Golabi-Behmel syndrome type 1 (5); chronic atrial and intestinal dysrhythmia (1); Lodder-Merla syndrome type 1 with impaired intellectual development and cardiac arrhythmia (2); TANGO2-related metabolic encephalopathy and arrythmias (2); autosomal recessive limb-girdle muscular dystrophy type 2X (1); ankyrin-B-related cardiac arrhythmia (1); Woodhouse-Sakati syndrome (1); long QT syndrome (188); Ventricular Fibrillation (31); LANGUAGE DELAY AND ATTENTION DEFICIT-HYPERACTIVITY DISORDER/COGNITIVE IMPAIRMENT WITH OR WITHOUT CARDIAC ARRHYTHMIA (1); Cardiac Conduction Disease with or without Dilated Cardiomyopathy 1 (2); Pre-Excitation Syndromes (49); Tachycardia (108); Premature Cardiac Complexes (15); Sinus Arrhythmia (13); Heart Block (44); Cardiac Conduction Defect, Nonprogressive (1); Bradycardia (56)
Further genes annotated only to more specific terms: 494
Evidence codes: EXP inferred from experiment; IAGP association of genotype and phenotype; IEP expression pattern; ISO sequence orthology

Genes annotated directly (176):
- ACADVL (acyl-CoA dehydrogenase very long chain): IAGP from ClinVar PMID:11590124
- ACE (angiotensin I converting enzyme): EXP from CTD PMID:15331425; IAGP PMID:16105049
- ACTN2 (actinin alpha 2): IAGP from ClinVar PMID:25741868
- ADAMTS2 (ADAM metallopeptidase with thrombospondin type 1 motif 2): IAGP from ClinVar PMID:28492532
- ADM: ISO PMID:16715121
- AFG2A: IAGP from ClinVar PMID:28492532
- AGT: EXP from CTD PMID:1654493
- AGTR1: IAGP PMID:16105049
- AIRE (autoimmune regulator): IAGP from ClinVar PMID:25741868
- AKAP9: IAGP from ClinVar PMID:25741868; IAGP from ClinVar PMID:28492532
- ALK: IAGP from ClinVar PMID:25741868
- ALPL: IAGP from ClinVar PMID:10332035
- ANK2: IAGP from ClinVar; IAGP PMID:12571597; IAGP from ClinVar PMID:15178757; 6 more
- ANKRD1: IAGP from ClinVar PMID:19525294
- ATM: IAGP from ClinVar PMID:17344846
- ATP7B: IAGP from ClinVar PMID:10453196
- AVP: EXP from CTD PMID:6983645
- BICD2: IAGP from ClinVar PMID:28492532
- BRCA2: IAGP from ClinVar PMID:21741379; IAGP from ClinVar PMID:25741868
- CACNA1C: EXP from CTD PMID:15454078; IAGP from ClinVar PMID:25741868
- CACNA2D2: ISO PMID:28469787
- CACNB2 (calcium voltage-gated channel auxiliary subunit beta 2): IAGP from ClinVar; IAGP from ClinVar PMID:23861362; IAGP from ClinVar PMID:25741868
- CARS2: IAGP from ClinVar PMID:28492532
- CD36: severity, ISO PMID:22128087
- CDK5RAP2: IAGP from ClinVar PMID:27391121
- CEP152 (centrosomal protein 152): IAGP from ClinVar PMID:18414213
- CHAT: IAGP from ClinVar PMID:28492532
- CHD7: IAGP from ClinVar PMID:16155193
- CHD8: IAGP from ClinVar; IAGP from ClinVar PMID:25741868
- CHEK2: IAGP from ClinVar PMID:10617473
- CHIT1: IAGP from ClinVar PMID:25741868
- CHRNB2: IAGP from ClinVar PMID:26467025
- CNNM2: EXP from CTD PMID:23027747
- COASY: IAGP from ClinVar PMID:25741868
- COL11A2: IAGP from ClinVar PMID:28492532
- COL12A1 (collagen type XII alpha 1 chain): IAGP from ClinVar PMID:25741868; IAGP from ClinVar PMID:28492532
- COL1A2: IAGP from ClinVar PMID:12362985
- COL3A1 (collagen type III alpha 1 chain): IAGP from ClinVar PMID:21086191; IAGP from ClinVar PMID:25741868
- COL5A1 (collagen type V alpha 1 chain): IAGP from ClinVar PMID:25741868; IAGP from ClinVar PMID:28492532
- COL6A1: IAGP from ClinVar PMID:15689448
- CRELD1: IAGP from ClinVar PMID:25741868
- CRP: IEP PMID:11739301
- DOCK8: IAGP from ClinVar PMID:28492532
- DSC2: IAGP from ClinVar PMID:17576681
- DSP: IAGP from ClinVar PMID:16917092; IAGP from ClinVar PMID:20400443; IAGP from ClinVar PMID:24033266; 2 more
- DTNA: IAGP from ClinVar PMID:21520333
- DVL1: IAGP from ClinVar PMID:25741868
- EARS2: IAGP from ClinVar PMID:22492562
- EDN1: EXP from CTD PMID:12011762
- EMC1: IAGP from ClinVar PMID:25741868
- ENO3: IAGP from ClinVar PMID:25741868
- EP300: IAGP from ClinVar PMID:25741868
- ESR2: EXP from CTD PMID:22166976
- ETFDH: IAGP from ClinVar PMID:16510302
- EXT2: IAGP from ClinVar PMID:25741868
- FBN1: IAGP from ClinVar PMID:15062093
- FBN2: IAGP from ClinVar PMID:25741868
- FLCN: IAGP from ClinVar PMID:15852235
- FLNA (filamin A): IAGP from ClinVar PMID:25741868
- GAA: IAGP from ClinVar PMID:11071489
- GATA6: IAGP from ClinVar PMID:25741868
- GFER: IAGP from ClinVar PMID:25741868
- GJA1: EXP from CTD PMID:18003637 | treatment, ISO PMID:23951191
- GJB2: IAGP from ClinVar PMID:10376574
- GNAI2: treatment, ISO PMID:11941407
- GNB5: IAGP from ClinVar PMID:25741868; IAGP from ClinVar PMID:29368331
- GTPBP3: IAGP from ClinVar PMID:25741868
- GYG1 (glycogenin 1): EXP from CTD PMID:20357282
- HBB: IAGP from ClinVar PMID:11830454
- HCN4: IAGP from ClinVar PMID:25741868; IAGP from ClinVar PMID:28492532
- HEXA: IAGP from ClinVar PMID:12108829
- HTR4: EXP from CTD PMID:9806222
- JUP: IAGP from ClinVar PMID:24033266
- KCNA1: IAGP from ClinVar PMID:23349320
- KCNA5: IAGP from ClinVar PMID:25741868
- KCNE1: IAGP from ClinVar; ISO PMID:14561835; ISO PMID:20381460
- KCNE2: ISO PMID:20381460
- KCNH2: EXP from CTD PMID:14678746; IAGP from ClinVar; IAGP from ClinVar PMID:10187793; 43 more
- KCNIP2: ISO PMID:11747815
- KCNJ2: EXP from CTD PMID:17399643; IAGP from ClinVar PMID:16217063; IAGP from ClinVar PMID:17211524; 1 more
- KCNN2: EXP from CTD PMID:32909839
- KCNN4: ISO PMID:31588225
- KCNQ1: IAGP from ClinVar; IAGP from ClinVar PMID:10024302; IAGP from ClinVar PMID:10086971; 39 more
- KDM5B: IAGP from ClinVar PMID:28492532
- KIF1A: IAGP from ClinVar PMID:25741868
- KNG1: EXP from CTD PMID:2535056
- LDB3: IAGP from ClinVar PMID:23861362
- LDLR: IAGP from ClinVar PMID:10422804
- LMNA (lamin A/C): IAGP from ClinVar PMID:10580070; IAGP from ClinVar PMID:25741868; ISO PMID:18182166
- LOC110121269: IAGP from ClinVar PMID:25741868
- LOC126806067: IAGP from ClinVar PMID:24033266; IAGP from ClinVar PMID:25741868
- LOC126806068: IAGP from ClinVar PMID:25741868; IAGP from ClinVar PMID:28492532
- MAP2K4: ISO PMID:21454599
- MEFV: IAGP from ClinVar PMID:10090880
- MITF: IAGP from ClinVar PMID:10578055
- MME: IAGP from ClinVar PMID:25741868
- MORC2: IAGP from ClinVar PMID:28492532
- MPI: IAGP from ClinVar PMID:28492532
- MPO: IAGP from ClinVar PMID:15108282
- MRE11 (MRE11 double strand break repair nuclease): IAGP from ClinVar PMID:23080121
- MSRB3: IAGP from ClinVar PMID:24033266
- MT-ATP6: IAGP from ClinVar; IAGP from ClinVar PMID:25741868
- MT-CO1: IAGP from ClinVar PMID:15647368
- MYBPC3: IAGP from ClinVar PMID:11499719; IAGP from ClinVar PMID:22958901
- MYCN: IAGP from ClinVar PMID:25741868
- MYH11: IAGP from ClinVar PMID:25741868
- MYH6: IAGP from ClinVar PMID:15735645; IAGP from ClinVar PMID:25741868; IAGP from ClinVar PMID:28492532
- MYH7: IAGP from ClinVar PMID:12707239; IAGP from ClinVar PMID:21310275; IAGP from ClinVar PMID:24793961
- MYLK: IAGP from ClinVar PMID:25741868
- NAA15: IAGP from ClinVar PMID:25741868
- NADK2: IAGP from ClinVar PMID:28492532
- NAV3: IAGP from ClinVar PMID:25741868
- NF1: IAGP from ClinVar PMID:10678181
- NLRP3: IAGP from ClinVar PMID:11687797
- NOS1AP: IAGP from ClinVar PMID:25741868
- NOTCH1: IAGP from ClinVar PMID:16025100; IAGP from ClinVar PMID:25741868
- NRAS: IAGP from ClinVar PMID:25741868
- OPA3: IAGP from ClinVar PMID:25741868
- OPRD1: ISO PMID:10900218
- OPRK1: EXP from CTD PMID:16995444; ISO PMID:15076225
- OPRL1: EXP from CTD PMID:16995444
- OTOG: IAGP from ClinVar PMID:24033266
- PALB2: IAGP from ClinVar PMID:21409391
- PCCB: IAGP from ClinVar PMID:28492532
- PCNT: IAGP from ClinVar PMID:28492532
- PFKM (phosphofructokinase, muscle): IAGP from ClinVar PMID:25741868
- PKP2 (plakophilin 2): IAGP from ClinVar PMID:15489853
- PLOD3: IAGP from ClinVar PMID:28492532
- POGLUT1: IAGP from ClinVar PMID:28492532
- POLD1 (DNA polymerase delta 1, catalytic subunit): IAGP from ClinVar PMID:25741868
- POLG: IAGP from ClinVar PMID:28492532
- PPA2: IAGP from ClinVar PMID:25741868
- PPP1R1A: EXP from CTD PMID:20071777
- PPP2R1A: IAGP from ClinVar PMID:25741868
- PRDM16: IAGP from ClinVar PMID:25741868
- PRKAG2: IAGP from ClinVar PMID:24033266
- PRKAR1A: IAGP from ClinVar PMID:11115848
- PTGS2: EXP from CTD PMID:19376970
- PTPN11: IAGP from ClinVar PMID:15520399
- PYCR1: IAGP from ClinVar PMID:25741868
- RAF1: IAGP from ClinVar PMID:28492532
- RANGRF: IAGP from ClinVar PMID:25741868; IAGP from ClinVar PMID:28492532
- RLIM: IAGP from ClinVar PMID:25741868
- RRAD: ISO PMID:17525370
- RTN4IP1: IAGP from ClinVar PMID:28492532
- RUNX1: IAGP from ClinVar PMID:23753029
- RYR1: IAGP from ClinVar PMID:25741868
- RYR2: EXP from CTD; IAGP from ClinVar; IAGP from OMIM; 19 more
- SACS: IAGP from ClinVar PMID:19779133
- SCN10A: IAGP from ClinVar PMID:25053638
- SCN1B: IAGP from ClinVar PMID:21994374; IAGP from ClinVar PMID:24033266
- SCN2A: IAGP from ClinVar PMID:12620097
- SCN3B: IAGP from ClinVar PMID:27435932
- SCN4A: IAGP from ClinVar PMID:1310898
- SCN5A: IAGP from ClinVar; IAGP from ClinVar PMID:10508990; IAGP from ClinVar PMID:10532948; 103 more
- SDHA (succinate dehydrogenase complex flavoprotein subunit A): IAGP from ClinVar PMID:1492653
- SEPTIN9: IAGP from ClinVar PMID:16186812
- SGO1: EXP from CTD PMID:25282101
- SLC25A35: IAGP from ClinVar PMID:28492532
- SLC2A10: IAGP from ClinVar PMID:17935213
- SLC4A3: IAGP from ClinVar PMID:25741868
- SMAD3: IAGP from ClinVar PMID:25741868
- SOD2: ISO PMID:15454275
- STK11: IAGP from ClinVar PMID:25741868
- TANGO2: IAGP from ClinVar PMID:25741868; IAGP from ClinVar PMID:26805781
- TBX19: IAGP from ClinVar PMID:25741868
- TGFB2: IAGP from ClinVar PMID:22772368
- TGFB3: IAGP from ClinVar PMID:25741868
- TNNT2: IAGP from ClinVar PMID:23861362
- TNXB: IAGP from ClinVar PMID:25741868
- TRAF7: IAGP from ClinVar PMID:25741868
- TRH: EXP from CTD PMID:6813757
- TRNT1: IAGP from ClinVar PMID:28492532
- TTN (titin): IAGP from ClinVar; IAGP from ClinVar PMID:25741868; IAGP from ClinVar PMID:26467025
- UGP2: IAGP from ClinVar PMID:25741868
- ZSWIM6: IAGP from ClinVar PMID:28492532

Genes annotated directly: IAGP from ClinVar (17):
- APC (APC regulator of Wnt signaling pathway)
- ASH1L (ASH1 like histone lysine methyltransferase)
- CRYBB2 (crystallin beta B2)
- DHX29 (DExH-box helicase 29)
- GALNT2 (polypeptide N-acetylgalactosaminyltransferase 2)
- HNRNPU (heterogeneous nuclear ribonucleoprotein U)
- HSPB1 (heat shock protein family B (small) member 1)
- IRX5 (iroquois homeobox 5)
- KCNK3 (potassium two pore domain channel subfamily K member 3)
- LIG3 (DNA ligase 3)
- MT-ND4 (mitochondrially encoded NADH dehydrogenase 4)
- PDX1 (pancreatic and duodenal homeobox 1)
- QRICH1 (glutamine rich 1)
- SCAF1 (SR-related CTD associated factor 1)
- SCN11A (sodium voltage-gated channel alpha subunit 11)
- SON (SON DNA and RNA binding protein)
- STAG1 (STAG1 cohesin complex component)

Shown not to apply (1):
- ITGA2 (integrin subunit alpha 2): no association, IAGP PMID:10822074
